# prenyltransferase activity

Organism: Canis lupus familiaris
Source: Gene Ontology annotations
Aspect: molecular function
Evidence codes: IBA biological aspect of ancestor; IEA electronic annotation

Catalysis of the transfer of a prenyl group from one compound (donor) to another (acceptor).

Genes annotated directly (3):
- NUS1 (NUS1 dehydrodolichyl diphosphate synthase subunit): contributes to, IEA | enables, IEA
- UBIAD1 (UbiA prenyltransferase domain containing 1): enables, IEA; IBA
- PDSS1 (decaprenyl diphosphate synthase subunit 1): contributes to, IEA | enables, IEA; IBA

Genes annotated directly: enables, IEA (9):
A0A8I3P1T6, COX10, COQ2, PTAR1, GGPS1, FDPS, PDSS2, FNTB, RABGGTA

Further genes annotated to more specific terms (5):
A0A8I3P8V9, DHDDS, FDFT1, PGGT1B, RABGGTB

Identifier: GO:0004659
Parent terms: is a transferase activity, transferring alkyl or aryl (other than methyl) groups
Child terms with annotated genes: protein prenyltransferase activity (6); 4-hydroxybenzoate polyprenyltransferase activity (2); protoheme IX farnesyltransferase activity (1); squalene synthase [NAD(P)H] activity (1); prenyl diphosphate synthase activity (7); menadiol geranylgeranyltransferase activity (1)
